Fibroblast, Urethra
Mus musculus, CellMarker 2.0

Cell Ontology: CL:0000057
Papers: Single-cell analysis of mouse and human prostate reveals novel fibroblasts with specialized distribution and microenvironment interactions. The Journal of pathology 2021 (PMID 34173975)
Tissue: Urethra
Condition: normal

Marker genes (1):
- Lgr5 (leucine rich repeat containing G protein coupled receptor 5): experiment (PMID 34173975)
